Organism: Xenopus laevis
Source: Alliance of Genome Resources disease annotations
Evidence codes: IEA electronic annotation

Associated genes (2):
- tspoap1.S (TSPO associated protein 1 S homeolog): implicated via orthology, IEA based on TSPOAP1 (Hsa)
- tspoap1.L (TSPO associated protein 1 L homeolog): implicated via orthology, IEA based on TSPOAP1 (Hsa)

Disease: dystonia 22, juvenile-onset
A dystonia characterized by progressive, generalized dystonia associated with cognitive decline and cerebellar atrophy on brain imaging that has material basis in homozygous loss-of-function mutation in the TSPOAP1 gene (610764) on chromosome 17q22.
Identifier: DOID:0060966
Synonyms: DYT22JO
Parent terms: is a autosomal recessive disease; is a dystonia
